1alpha,25-Dihydroxyvitamin D3
Homo sapiens, miEAA, SM2miR mature

microRNAs (14):
hsa-miR-1181 hsa-miR-134-5p hsa-miR-135a-3p hsa-miR-1915-3p hsa-miR-27b-3p hsa-miR-29a-3p hsa-miR-302c-3p hsa-miR-32-5p hsa-miR-371a-5p hsa-miR-520c-3p hsa-miR-542-5p hsa-miR-629-3p hsa-miR-663a hsa-miR-98-5p
